pyrimidine ribonucleotide biosynthetic process
Homo sapiens, Harmonizome dataset GO Biological Process Annotations 2015

The chemical reactions and pathways resulting in the formation of a pyrimidine ribonucleotide, a compound consisting of nucleoside (a pyrimidine base linked to a ribose sugar) esterified with a phosphate group at either the 3' or 5'-hydroxyl group of the sugar. (Gene Ontology, GO_0009220)

Link: http://amigo.geneontology.org/amigo/term/GO:0009220
Set type: biological process

Genes (23):
AK5, CAD, CMPK1, CTPS1, CTPS2, DHODH, DPYD, NME1, NME3, NME4, NME5, NME6, NME7, NME8, NME9, RP2, UCK1, UCK2, UCKL1, UMPS, UPP1, UPP2, UPRT
